Set: nitrogen catabolite regulation of transcription from RNA polymerase II promoter (GO:0001079)
Species: Saccharomyces cerevisiae
Database: YeastEnrichr library GO Biological Process 2018
Set type: genes annotated to a Gene Ontology biological process

Genes (10):
DAL82, GAT1, YAP7, URC2, DAL81, RTG2, UME6, GLN3, UGA3, GCN4
